Organism: Homo sapiens
Source: Enrichr library BioPlex 2017
Set type: proteins that physically interact with the named protein or belong to its complex
Resource: http://bioplex.hms.harvard.edu/

Genes (20):
AARSD1, AVIL, AZU1, F9, GFPT2, JPT2, KCNS3, LYZL1, LYZL2, NCAPH2, PLA2G10, POTEI, RABL2A, RAD51, RFXANK, RHEX, TKT, TMEM25, TNXB, VCPIP1

Gene set: FIGNL1
